Organism: Mus musculus
Source: Enrichr library MGI Mammalian Phenotype 2017
Set type: genes associated with a phenotype

Genes (22):
Ace2, Adra1a, Adra1d, Agt, Agtr1a, Avpr1a, Bmal1, Cyp11b1, Dusp1, Fgf2, Klf3, Lep, Npas2, Npr3, Oxsr1, Oxt, Ppara, Ptger2, REN, Rgs5, Slc9a3, Stk39

Set: MP:0001596 hypotension
